Organism: Homo sapiens
Source: miEAA, miRPathDB GO Biological process mature

microRNAs (1):
hsa-miR-491-5p

microRNA set: follicle-stimulating hormone signaling pathway
